CLK4
Homo sapiens, Harmonizome dataset Kinase Library Serine Threonine Kinome Atlas

CDC-like kinase 4. The protein encoded by this gene belongs to the CDC2-like protein kinase (CLK) family. This protein kinase can interact with and phosphorylate the serine- and arginine-rich (SR) proteins, which are known to play an important role in the formation of spliceosomes, and thus may be involved in the regulation of alternative splicing. Studies in the Israeli sand rat Psammomys obesus suggested that the ubiquitin-like 5 (UBL5/BEACON), a highly conserved ubiquitin-like protein, may interact with and regulate the activity of this kinase. Multiple alternatively spliced transcript variants have been observed, but the full-length natures of which have not yet been determined. [provided by RefSeq, Jul 2008] (NCBI Entrez Gene Database, 57396)

Set type: kinase
Association: substrate-kinase associations from high-thorughput phosphoproteomics data
Measurement: protein phosphorylation by PSPA

Genes (100):
- ZFP36 (ZFP36 zinc finger CCCH-type)
- SCAF1 (SR-related CTD associated factor 1)
- WNK1 (WNK lysine deficient protein kinase 1)
- KMT2B (lysine methyltransferase 2B)
- HEXIM1 (HEXIM P-TEFb complex subunit 1)
- MEF2D (myocyte enhancer factor 2D)
- TTN (titin)
- THRAP3 (thyroid hormone receptor associated protein 3)
- PPP1R1A (protein phosphatase 1 regulatory inhibitor subunit 1A)
- PPP1R1C (protein phosphatase 1 regulatory inhibitor subunit 1C)
- PPP1R1B (protein phosphatase 1 regulatory inhibitor subunit 1B)
- ANKRD34A (ankyrin repeat domain 34A)
- KATNA1 (katanin catalytic subunit A1)
- TRA2B (transformer 2 beta homolog)
- SNX11 (sorting nexin 11)
- MAP3K1 (mitogen-activated protein kinase kinase kinase 1)
- NKD1 (NKD inhibitor of Wnt signaling pathway 1)
- DGKZ (diacylglycerol kinase zeta)
- PRDM1 (PR/SET domain 1)
- CDK13 (cyclin dependent kinase 13)
- CIT (citron rho-interacting serine/threonine kinase)
- RPS6KA4 (ribosomal protein S6 kinase A4)
- SNPH (syntaphilin)
- TRA2A (transformer 2 alpha homolog)
- PPP1R18 (protein phosphatase 1 regulatory subunit 18)
- RNPS1 (RNA binding protein with serine rich domain 1)
- PLEKHA5 (pleckstrin homology domain containing A5)
- CREBZF (CREB/ATF bZIP transcription factor)
- SH2B2 (SH2B adaptor protein 2)
- PHLDB1 (pleckstrin homology like domain family B member 1)
- CEP135 (centrosomal protein 135)
- TBC1D9 (TBC1 domain family member 9)
- PRPF38B (pre-mRNA processing factor 38B)
- BAZ1A (bromodomain adjacent to zinc finger domain 1A)
- DUSP9 (dual specificity phosphatase 9)
- GRAMD1B (GRAM domain containing 1B)
- CENPA (centromere protein A)
- TNFRSF1A (TNF receptor superfamily member 1A)
- TBX21 (T-box transcription factor 21)
- TBX18 (T-box transcription factor 18)
- IFNAR2 (interferon alpha and beta receptor subunit 2)
- ATXN7L2 (ataxin 7 like 2)
- KIAA1671 (KIAA1671)
- SACK1H (scaffolding CK1 anchoring protein H)
- YTHDC1 (YTH N6-methyladenosine RNA binding protein C1)
- SOX9 (SRY-box transcription factor 9)
- SRSF2 (serine and arginine rich splicing factor 2)
- CETN2 (centrin 2)
- PHRF1 (PHD and ring finger domains 1)
- HPS3 (HPS3 biogenesis of lysosomal organelles complex 2 subunit 1)
- OBSCN (obscurin, cytoskeletal calmodulin and titin-interacting RhoGEF)
- DROSHA (drosha ribonuclease III)
- CARHSP1 (calcium regulated heat stable protein 1)
- ZFP91 (ZFP91 zinc finger protein, atypical E3 ubiquitin ligase)
- PHLPP1 (PH domain and leucine rich repeat protein phosphatase 1)
- DSP (desmoplakin)
- CHERP (calcium homeostasis endoplasmic reticulum protein)
- AEBP2 (AE binding protein 2)
- WDR4 (WDR4 tRNA N7-guanosine methyltransferase non-catalytic subunit)
- CYS1 (cystin 1)
- USB1 (U6 snRNA biogenesis phosphodiesterase 1)
- HERC2 (HECT and RLD domain containing E3 ubiquitin protein ligase 2)
- MLXIPL (MLX interacting protein like)
- RBM23 (RNA binding motif protein 23)
- EOMES (eomesodermin)
- NLGN2 (neuroligin 2)
- CLINT1 (clathrin interactor 1)
- RILPL2 (Rab interacting lysosomal protein like 2)
- SMARCC2 (SWI/SNF related BAF chromatin remodeling complex subunit C2)
- SMARCC1 (SWI/SNF related BAF chromatin remodeling complex subunit C1)
- LHX2 (LIM homeobox 2)
- SCRIB (scribble planar cell polarity protein)
- EMD (emerin)
- UBAC1 (UBA domain containing 1)
- ANKRD33B (ankyrin repeat domain 33B)
- PCNX3 (pecanex 3)
- ZNF212 (zinc finger protein 212)
- IRF2BP2 (interferon regulatory factor 2 binding protein 2)
- IRF2BP1 (interferon regulatory factor 2 binding protein 1)
- ITPKB (inositol-trisphosphate 3-kinase B)
- DISP2 (dispatched RND transporter family member 2)
- UBR5 (ubiquitin protein ligase E3 component n-recognin 5)
- CDC25B (cell division cycle 25B)
- ZNF318 (zinc finger protein 318)
- RBM8A (RNA binding motif protein 8A)
- HNRNPUL1 (heterogeneous nuclear ribonucleoprotein U like 1)
- PCYT1A (phosphate cytidylyltransferase 1A, choline)
- ASH1L (ASH1 like histone lysine methyltransferase)
- CLK3 (CDC like kinase 3)
- HSD17B11 (hydroxysteroid 17-beta dehydrogenase 11)
- ZC3H13 (zinc finger CCCH-type containing 13)
- NUP93 (nucleoporin 93)
- ASAP3 (ArfGAP with SH3 domain, ankyrin repeat and PH domain 3)
- SRRM1 (serine and arginine repetitive matrix 1)
- SRRM2 (serine/arginine repetitive matrix 2)
- SLC38A12 (solute carrier family 38 member 12)
- COIL (coilin)
- SAP130 (Sin3A associated protein 130)
- SIPA1L3 (signal induced proliferation associated 1 like 3)
- SGIP1 (SH3GL interacting endocytic adaptor 1)
